Organism: Macaca mulatta
Source: Gene Ontology annotations
Aspect: biological process
Evidence codes: IBA biological aspect of ancestor; IEA electronic annotation; ISS sequence or structural similarity

Genes annotated directly (6):
- GPER1 (G protein-coupled estrogen receptor 1): involved in, ISS
- BAX (BCL2 associated X, apoptosis regulator): involved in, ISS
- BID (BH3 interacting domain death agonist): involved in, IBA; IEA
- FAM162A (family with sequence similarity 162 member A): involved in, IBA; IEA
- BBC3 (BCL2 binding component 3): involved in, IBA; IEA
- MLLT11 (MLLT11 transcription factor 7 cofactor): involved in, IBA; ISS

Genes annotated directly: involved in, IEA (11):
PYCARD MMP9 GZMK TP53 PINK1 BCL2L11 TNFSF10 MOAP1 BAD BIK PLAUR

GO term: positive regulation of release of cytochrome c from mitochondria
Any process that increases the rate, frequency or extent of release of cytochrome c from mitochondria, the process in which cytochrome c is enabled to move from the mitochondrial intermembrane space into the cytosol, which is an early step in apoptosis and leads to caspase activation.
Identifier: GO:0090200
Parent terms: is a positive regulation of organelle organization; is a regulation of release of cytochrome c from mitochondria
Regulates: positively regulates release of cytochrome c from mitochondria
